Organism: Homo sapiens
Source: Enrichr library Jensen TISSUES
Set type: genes or proteins expressed in a tissue or cell type
Resource: http://tissues.jensenlab.org/

Genes (10):
- ABCB6 (ATP binding cassette subfamily B member 6 (LAN blood group))
- CNKSR1 (connector enhancer of kinase suppressor of Ras 1)
- KCNMB2 (potassium calcium-activated channel subfamily M regulatory beta subunit 2)
- NET1 (neuroepithelial cell transforming 1)
- PDLIM7 (PDZ and LIM domain 7)
- PPP4R1 (protein phosphatase 4 regulatory subunit 1)
- PRPF3 (pre-mRNA processing factor 3)
- SLC4A7 (solute carrier family 4 member 7)
- SOX11 (SRY-box transcription factor 11)
- TADA1 (transcriptional adaptor 1)

Set: Neuroepithelium
